Organism: Mus musculus
Source: Enrichr library Allen Brain Atlas
Set type: genes expressed above or below the brain average in a brain structure
Resource: http://www.brain-map.org/

Up-regulated or higher (301):
Abcd2 Abhd14a Acad10 Acap1 Ccr9 Acrv1 Acsm3 Acvr1c Adad1 Adam20 Adat1 Adrb1 Agmat Ammecr1l Ano2 Apobec4 Arhgap45 Arhgap9 Arl13a Arpp19 As3mt Asgr2 Aspscr1 Atoh8 B3gnt7
Bmp1 Bola1 Brd7 Bsnd C15ORF40 C2ORF69 C7ORF25 Ca5a Calhm6 Camta2 Cav2 Ccdc18 Ccdc73 Ccdc86 Ccdc9 Cchcr1 Ccin Ccng2 Ccnt1 Cd19 Cdc26 Cebpe Cep72 Chrm3 Chrnd
Cibar1 Clcnkb CLEC18B Clec4f Cnfn Crispld1 Crybb1 Ctu1 Cuedc1 CXORF56 Cyld Cyp39a1 Dact2 Dapk2 Dctn6 Ddx19a Def6 Dennd1c Dhh Dhrs7c Dlg5 Dlgap3 Dnase1l1 Dpp3 Dpp8
Dtwd1 Dusp18 Dynlt5 Efna5 Efnb1 Egln1 Enc1 Epor Eps8l3 Epsti1 Evpl Exoc8 Ext2 Extl1 Fadd Fam110d Fbn2 Fbxo46 Fgf8 Fmo5 Fntb Foxc1 Foxh1 Foxk1 Fuz
Fzd3 G2e3 Gatad2b Gca Gimap6 Gipc1 Glyctk Gpa33 Gpr132 Gsc2 H2bc7 Hdac7 Hkdc1 HLA-A Hlx Hmgcl Hoxb3 Hoxd12 Hpgds Id2 Igfbp6 Igfn1 Igsf5 Il17b Il17ra
Il20ra Inpp5d Iqcj Itgb7 Itpa Jsrp1 Katnal1 Rbp2 KIAA1715 Klhdc1 Klhl4 Klk5 Klk9 Larp1 Lipc Lmtk2 Loxl3 Lrrc4c Lrrtm4 Lrwd1 Lsm6 Ltk Mageh1 Man1a2 Map4k1
Mapk4 Mboat2 Mlana Mllt3 Mpz Mrps17 Ms4a2 Myl2 Mylk3 Myo1b Mysm1 Nagk Ncapg Nectin3 Nek6 Nfatc4 Nlk Noxa1 Nras Nrtn Nt5dc2 Nudt6 Oip5 Omd Opcml
Opn1sw Or10s1 Orc6 Osgep Oxsm Pak6 Pcdh7 Pcdhb4 Pcsk9 Pde7b Pde8b Pdzrn3 Pef1 Phlda2 Pir Pla2g2e Plekha4 Plk5 Poll Ppp1r37 Prelid2 Prex1 Prokr1 Prrg3 Prss33
Psmb3 Ptgfrn Qtman Rab6a Raph1 Rasal3 Rasgef1c Rassf3 Rbbp4 Rbm7 REG1A Rfc5 Rfwd3 Rilpl2 Rnaseh1 Rnf214 Rnf38 Rorb Rpp25 Rprd1a Rragd Rxylt1 Sack1g Sec13 Selenok
Sema3g Serpinc1 Sesn2 Setd2 Sgsm3 Sh2d4b Sinhcaf Sirt6 Slamf6 Slc25a46 Slc46a3 Slc4a11 Slc9a5 Slc9a9 Smad3 Smtnl1 Snx9 Sp110 Spam1 Spats2l Srpk2 Stap1 Stard3 Stard8 Sult1c2
Susd4 Synpo2l Taf1d Tbc1d20 Tcp11x2 Tdg Tent5b Tg Tgm4 Thbs4 Tlcd3a Tlnrd1 Tmbim4 Tmed6 Tmem132d Tmem168 Tmem214 Tmem215 Tmem220 Tmem42 Tmem86a Tmprss11e Tnfrsf19 Tnrc18 Tril
Trim11 Trim27 Trpm6 Tspan15 Ttc7 Tut4 Tyrp1 Ube2g1 Ulbp1 Urb1 Usp4 Utp25 Vasn Vps8 Wnt10a Wnt9a Wrnip1 Xpo5 Zbtb45 Zcwpw2 Zdhhc8 Zfp407 Zfp451 Zfp507 ZNF446
Zscan5b

Down-regulated or lower (300):
Pdgfrb, Plekhb2, Rgs5, Morf4l2, Abat, Fa2h, Gatm, Tars2, Arrdc3, Sec61g, Ncs1, Rpsa, Tubb3, Elovl6, Jun, Atp6v0b, Rab14, Bcan, Tdrd7, Gltp, Cope, Nbas, Fam114a2, Nrsn2, Styxl1,
Plxdc2, Dhrs1, Cenpf, Leng8, Stx16, Daam2, Fhl1, Map3k4, Cldn11, Iqgap1, Dpysl3, C16ORF95, Tuba1a, Sox10, Plod1, Ccdc47, Pgm1, Ccdc6, Adamts16, Ctsd, Sc5d, Spock2, Nit2, Atp5f1a, Chchd10,
Adcyap1r1, Zfp219, Mbp, Sirt2, Rdx, Ca2, Atp1b3, Jund, SERPINB1, Prkn, Insig1, Cdc50a, Sucla2, Slco3a1, Glra2, Htr2c, Pak2, Cldn5, Slc38a1, Sgms1, mt-Nd3, Tppp3, Got2, Scg3, Slc25a3,
Sema6a, Ahcyl2, Gabarap, Caps2, Bicra, Galns, Pla2g4c, Mecp2, Fam20c, Chst2, Dcaf11, Grk2, Eno2, Srxn1, Sqle, Snurf, Ubd, Gprc5b, S100a16, Sfxn1, Ube3a, Etnk1, Zfp385a, Pnpo, Lpar1,
Ret, Odf2l, Fastk, Hs6st2, Crtc3, Tbkbp1, Gfra1, Pcp4, Snap47, Npc1, Junb, Scarb1, Btf3l4, Aspa, Slc35a5, Cct4, Rnd3, Hdac2, Limk2, Rpl15, Carhsp1, Gtf2ird1, Mgrn1, Ubn2, Rad21,
Ndufv3, Actg2, Glyr1, Dennd5a, Pip5kl1, Uckl1, Slc18a1, Psma6, Ube2l3, Endod1, Pick1, Wdr1, Xkr9, Rps24, Tmbim1, Cd99l2, Pacs2, Cds2, Qki, TUBA3E, Wnt8a, Gys2, Picalm, Osbpl9, Gabarapl1,
Ephb1, Ppp2r2b, Sema6d, Pik3ca, Hdac6, Gars1, Chek2, Slc25a11, Jkamp, Slc25a5, Mog, METTL2A, Atp5f1c, Tpt1, Abcb10, Canx, Cmtm5, Chd6, Haghl, Paip2b, Uso1, Prkar1a, Mid2, Ankrd10, Ctnna3,
Rbm14, Hpf1, Wsb1, Rer1, Itsn1, Apeh, Nae1, Scand1, Rbm4, Bcat1, Samhd1, Golga7, Mtrr, Nr2e3, Galnt17, Wscd1, Col4a3, Polr2m, Reep1, Sms, Serinc3, Bsg, Slc6a9, Fibp, Aldh1l1,
Rtkn, Bach1, Rasa1, Cdkal1, Ndufs1, Tbc1d9b, Dgat1, Abcd3, Ndrg2, Slc27a4, Csrp1, Aamp, Tecr, Tmem163, Sos2, Arhgef17, Clcn3, Olig1, Ndufv2, Prrc2c, Prr18, Atp6ap2, Naca, Selenop, Btnl9,
Hdac11, Ndufb4, Gng11, Trap1, Qdpr, Ncam1, S100b, Pelo, Tmem184b, Mrps7, Slc6a15, Aatk, Plp1, Fgfr1, Tmem14c, Acsf3, CTSV, Abhd4, C1ql2, Mapre3, Cdk18, Pde9a, Fzd8, Creb5, Tulp4,
C12ORF50, Ndrg1, Drg1, Klhl9, Arl6ip1, Col16a1, Scaf11, Gpr137, Rrm1, Igdcc4, Cd81, Chchd2, Lrp1b, Klkb1, Mrpl20, Trip4, Mapk3, Hsd17b11, Kctd9, Pcyt2, Idh3g, Usp9x, Eif5, Cryab, Dip2a, Aldh2,
Mrpl39, Rpl7a, Gmps, Mag, Pnrc1, Tspan2, Arpc5l, Ube2j1, Pfkm, Pcsk6, Snap91, Frmd4b, Idh3b, Vdac3, Nts, Znrd2, Atxn7, Slc22a4, Tmem63a, Rnf13, Srprb, Klhl18, Rnf34, Mobp

Gene set: Primary somatosensory area, upper limb, layer 2/3
